Organism: Homo sapiens
Source: Rat Genome Database disease ontology annotations
Evidence codes: EXP inferred from experiment; HDA high-throughput direct assay; HEP high-throughput expression pattern; IAGP association of genotype and phenotype; IDA direct assay; IEP expression pattern; ISO sequence orthology; ISS sequence or structural similarity

Genes annotated directly (46):
- BMP4 (bone morphogenetic protein 4): IEP PMID:17570215; ISO PMID:17570215
- CYP26A1 (cytochrome P450 family 26 subfamily A member 1): EXP from CTD PMID:18059332
- MIR145 (microRNA 145): HEP PMID:29906417
- GPX7 (glutathione peroxidase 7): IDA PMID:18664505
- MIR199A1 (microRNA 199a-1): HEP PMID:29906417
- MIR199B (microRNA 199b): HEP PMID:29906417
- VSIG10L (V-set and immunoglobulin domain containing 10 like): ISS from MouseDO
- CTHRC1 (collagen triple helix repeat containing 1): EXP from CTD; IAGP from ClinVar; IAGP from OMIM
- MUC2 (mucin 2, oligomeric mucus/gel-forming): disease progression, IEP PMID:23011828
- BECN1 (beclin 1): ISO PMID:22301112 | disease progression, IEP PMID:22301112
- SST (somatostatin): EXP from CTD PMID:17999418
- CDX2 (caudal type homeobox 2): disease progression, IEP PMID:23011828
- RELA (RELA proto-oncogene, NF-kB subunit): EXP from CTD PMID:15387324
- CXCL8 (C-X-C motif chemokine ligand 8): EXP from CTD PMID:15387324
- PTGES (prostaglandin E synthase): ISO PMID:14684572
- ZNF793 (zinc finger protein 793): IDA PMID:26545406
- MMP12 (matrix metallopeptidase 12): IAGP PMID:19321798
- GAST (gastrin): EXP from CTD PMID:15387324
- B3GAT2 (beta-1,3-glucuronyltransferase 2): IDA PMID:26545406
- SMO (smoothened, frizzled class receptor): treatment, ISO PMID:23108119
- MIR223 (microRNA 223): disease progression, IEP PMID:23757351
- ASCC1 (activating signal cointegrator 1 complex subunit 1): EXP from CTD; IAGP from OMIM; IAGP from ClinVar PMID:25741868; 1 more
- MIR30A (microRNA 30a): HEP PMID:29906417
- MIR194-2 (microRNA 194-2): HDA PMID:29906417
- FAS (Fas cell surface death receptor): severity, IEP PMID:10821489
- MIR215 (microRNA 215): HEP PMID:29906417
- RPRM (reprimo, TP53 dependent G2 arrest mediator homolog): EXP from CTD PMID:17121882
- CDKN1A (cyclin dependent kinase inhibitor 1A): IEP PMID:11753681
- MIR196A2 (microRNA 196a-2): HEP PMID:29906417
- IGFBP3 (insulin like growth factor binding protein 3): IEP PMID:18006928
- MKI67 (marker of proliferation Ki-67): severity, IEP PMID:22147251
- NR1I2 (nuclear receptor subfamily 1 group I member 2): EXP from CTD PMID:21977915
- GATA6 (GATA binding protein 6): disease progression, IEP PMID:25445407
- VDR (vitamin D receptor): susceptibility, IAGP PMID:25910066
- MCL1 (MCL1 apoptosis regulator, BCL2 family member): EXP from CTD PMID:21127259
- PPARG (peroxisome proliferator activated receptor gamma): EXP from CTD PMID:15387324
- SLC9A1 (solute carrier family 9 member A1): EXP from CTD PMID:21127259
- CDH13 (cadherin 13): EXP from CTD PMID:18729198
- MIR192 (microRNA 192): HDA PMID:29906417
- MIR181A1 (microRNA 181a-1): HEP PMID:29906417
- HGF (hepatocyte growth factor): EXP from CTD PMID:15387324
- GPX3 (glutathione peroxidase 3): IDA PMID:18664505
- MSR1 (macrophage scavenger receptor 1): EXP from CTD; IAGP from ClinVar; IAGP from OMIM; 2 more
- PTGS2 (prostaglandin-endoperoxide synthase 2): EXP from CTD PMID:11059772; ISO PMID:17675820 | disease progression, IEP PMID:12105834; IEP PMID:23011828
- FOXP1 (forkhead box P1): IAGP PMID:25447851
- MMP1 (matrix metallopeptidase 1): IAGP PMID:19321798

Further genes annotated to more specific terms (1):
- RAD21 (RAD21 cohesin complex component)

Disease: Barrett's esophagus
An esophageal disease characterized by a change of normal esophageal squamous epithelium to a columnar and intestinal-type epithelium.
Identifier: DOID:9206
Synonyms: Barrett's esophagus with esophagitis; Barrett's oesophagus; Barrett's Syndrome; Barrett's ulcer of esophagus; Barrett epithelium; Barrett esophagus
Parent terms: is a esophageal disease; is a Digestive System Abnormalities
Child terms with annotated genes: Mungan Syndrome (1)
